TOE2 (AT5G60120)
Arabidopsis thaliana, AGRIS AtRegNet

Confirmed direct targets, PMID 25533953 (1):
REV
